abnormal interleukin-2 secretion
Mus musculus, Mouse Genome Informatics, Mammalian Phenotype annotations of single-gene genotypes

anomaly in the production or release of a soluble substance elaborated by antigen- or mitogen-stimulated T-cells which induces DNA synthesis in naive lymphocytes

Identifier: MP:0008686
Synonyms: abnormal IL-2 secretion; abnormal IL2 secretion; abnormal interleukin II secretion; abnormal interleukine 2 secretion; abnormal lymphocyte mitogenic factor secretion; abnormal Ro-23-6019 secretion
Parent terms: is a abnormal interleukin secretion
Child terms with annotated genes: increased interleukin-2 secretion (45); decreased interleukin-2 secretion (57)

Genes whose perturbation gives this phenotype (5):
- Card11 (caspase recruitment domain family, member 11): Card11<tm1Pngr>/Card11<tm1Pngr> PMID:12818158
- Nfatc1 (nuclear factor of activated T cells, cytoplasmic, calcineurin dependent 1): Nfatc1<tm1Glm>/Nfatc1<tm2Glm> PMID:9462518
- Vav1 (vav guanine nucleotide exchange factor 1): Vav1<tm4Tyb>/Vav1<tm4Tyb> PMID:20009105; Vav1<tm1Tyb>/Vav1<tm1Tyb> PMID:20009105
- Dgkz (diacylglycerol kinase zeta): Dgkz<tm1Gak>/Dgkz<tm1Gak> PMID:17028587
- Sucnr1 (succinate receptor 1): Sucnr1<tm1Dgen>/Sucnr1<tm1Dgen> PMID:18820681

Further genes annotated to more specific terms (99):
Adamts14 Ahnak Arhgef6 B3gnt6 Bcl2l1 Bhlhe40 Bhlhe41 Btla Cacnb4 Cadm1 Carmil2 Cblb Ccl5 Ccr2 Cd1d1 Cd28 Cd74 Col10a1 Coro1a Ctla4 Dbnl Dgka Dmd Dtx1 Dusp22
Fas Fcer1g Fpr2 Fyb1 Fyn Gadd45b Gnai2 Gpr34 Hivep3 Hrh1 Hsh2d Ifng Il15ra Il1b Il20rb Il2rg Itgax Itk Klrc1 Laptm5 Lcp2 Lgals1 Malt1 Map4k3 Mbp
Mefv Mgat5 Mog Ndfip1 Nedd4 Nfkb1 Nfkb2 Nfkbid Nme2 Orai1 Pdcd1lg2 Pik3cg Pou2af1 Pparg Ppia Ppp3ca Prdm11 Prkcq Prkd2 Ptpn22 Rap1a Rasgrf2 Rgcc Rnf128 Sash3
Sesn1 Sh2d2a Sit1 Skap1 Socs3 Stat6 Stk17b Stk4 Tax1bp1 Tcra Tespa1 Tnf Tnfaip8l2 Tnfrsf18 Tnfrsf1b Tnfrsf21 Tnfrsf9 Tnfsf10 Tnfsf11 Tnfsf14 Tnfsf4 Vipr2 Vstm5 Zap70
